Organism: Homo sapiens
Source: miEAA, GO Annotations indirect mature

microRNAs (19):
hsa-miR-106b-5p, hsa-miR-128-3p, hsa-miR-148a-5p, hsa-miR-17-5p, hsa-miR-19a-3p, hsa-miR-20a-5p, hsa-miR-20b-5p, hsa-miR-26a-5p, hsa-miR-26b-5p, hsa-miR-27a-3p, hsa-miR-27b-3p, hsa-miR-302a-3p, hsa-miR-33a-3p, hsa-miR-33a-5p, hsa-miR-33b-3p, hsa-miR-33b-5p, hsa-miR-519d-3p, hsa-miR-613, hsa-miR-93-5p

microRNA set: positive regulation of high-density lipoprotein particle assembly (GO:0090108)
